GO term: response to iron ion starvation
Species: Saccharomyces cerevisiae S288C
Database: Gene Ontology annotations
Description: Any process that results in a change in state or activity of a cell or an organism (in terms of movement, secretion, enzyme production, gene expression, etc.) as a result of a starvation stimulus, deprivation of iron ion.
Identifier: GO:1990641
Parent terms: is a response to metal ion starvation
Aspect: biological process
Evidence codes: IDA direct assay

Genes annotated directly (1):
- TIS11 (Tis11p): involved in, IDA PMID:29912874
